Organism: Homo sapiens
Source: Harmonizome dataset DisGeNET Gene-Disease Associations
Set type: disease
Association: gene-disease associations curated from genetic association studies
Measurement: genetic association by data aggregation from genome-wide association and other genetic association studies

Genes (17):
ABHD12, ABHD5, ACTB, ALDH18A1, ALMS1, ARL3, CCN2, CYP1B1, FOXC1, FOXE3, FZD4, LRP5, OAT, PAX6, PITX2, TGFB1, UNC45B

Gene set: Subcapsular Cataract
A cataract that affects the region of the lens directly beneath the capsule of the lens. (Human Phenotype Ontology, HP_0000523)
Link: https://www.disgenet.org/browser/0/1/0/C0235259
